Phenotype: cell cell contacts abnormal early emb
Species: Caenorhabditis elegans
Database: WormBase phenotype annotations
Description: Cell-cell contacts are abnormal in the early embryo.
Identifier: WBPhenotype:0001117
Parent terms: is a early embryonic lethal; is a cell cell contacts abnormal
Child terms with annotated genes: cell cell contacts abnormal in four cell embryo (35)

Genes whose perturbation gives this phenotype (3):
- hmr-1 (Cadherin-related hmr-1): (RNAi) WBPaper00036330
- tat-5 (Phospholipid-transporting ATPase;putative phospholipid-transporting ATPase tat-5): (RNAi) WBPaper00040428
- Y52B11A.11 (DE-cadherin-like Ig-like domain-containing protein): (RNAi) WBPaper00036330

Further genes annotated to more specific terms (34):
T24C4.5, lig-1, rfc-1, mei-1, mcm-5, prp-38, mel-28, cyp-31A2, sld-2, npl-4.2, lin-5, zyg-11, top-2, mix-1, ify-1, rsa-1, ran-1, npl-4.1, cin-4, pold-1, rfc-4, sart-3, puf-3, let-99, rpb-11,
rpa-1, mex-6, ran-3, rnr-1, dli-1, pri-2, rfc-3, ddx-23, mbk-2
